Transcription factor: LMX1A (LIM homeobox transcription factor 1 alpha)
Species: Homo sapiens
Database: ChEA3 tissue library, circulatory
Content: genes co-expressed with the factor in samples of this tissue

Co-expressed genes (300):
IGHV3OR16-15, KRT71, KRTAP16-1, OR10H5, KRTAP19-3, RP11-216M21.9, OR1M1, OR4K14, RP1-81D8.5, MSGN1, KIF2B, OR4X1, OR2T5, CRYGB, OR2T29, KRTAP20-4, OR2T34, TPRX1P1, TRAV25, OR51G1, KRTAP6-3, TRBV25OR9-2, IFNA14, TAAR5, RP11-1H8.6,
AC011513.3, RP11-513D4.3, OR10G1P, CYCTP, DNM1P49, HMHB1, IFNA10, KRTAP9-8, OR7D4, REG3G, RP1-281E18.1, RP11-168J5.2, RP11-408E5.4, RP11-51L5.7, RP11-805L22.1, SOCS2P1, TRIM77BP, ZCCHC13, GLYCAM1, KRTAP4-4, OR4A11P, OR8B8, IQCF5, OR5BS1, OR56A1,
RP11-1166P10.8, SNX3P1Y, OR3A5P, SPPL2C, OR7G3, OR5A1, SETD6P1, OR51A7, OR52E2, RP11-88L20.1, TRAV7, AC007908.1, RP11-3M1.3, OR51S1, HNRNPMP2, GJB1, OR13H1, DEFB118, ZNRF4, PADI6, DEFB119, VN1R40P, OR5D18, KCNK16, OR4S2,
OR51A4, TEKTL1, KRT76, CATSPER4, OR4B1, CXorf66, SLC6A18, OR8K5, OR2T3, OR2Y1, MRM3P1, FAM181A, TM4SF5, ISX, HTR1A, FEZF1, TRIM42, KRTAP10-2, KLK12, KRTAP10-8, ANHX, RP1-200G19.1, OR5V1, BPIFB2, MRGPRG,
NEUROG3, PRM2, CST9, OR13A1, OR4D6, RP11-293B20.2, TCP11X1, KIR2DL1, ACTRT2, SLC22A12, CDX4, OR8G1, CLDN25, KRT85, AC104451.2, OR4S1, ATOH1, SLC6A19, OR10P1, OR14A2, OR2G3, OR52A1, FAM236A, KRT33A, FRG2EP,
IGHV1OR21-1, NXF2, OR56A3, RFX6, LGALS16, PRAMEF12, MRGPRX1, KIR2DL3, MS4A18, CCT8L2, ZNF648, OR10D3, FGF4, EIF4E1B, DEFB126, HOXD12, OLIG3, OR10G8, INS, OR4L1, RETNLB, CRYGC, S100A7P3, OR4K17, OR5AU1,
OR5J2, TMEM247, CBY2, OR1G1, LRFN2, OR52E4, OR51D1, TRAV1-1, CYP2A7P1, OR8B4, OR4D10, RP11-583F24.4, LCN8, HTR3D, OR6V1, FCN2, CPXCR1, GLYATL3, OR3A4P, RP11-529P9.1, VN1R4, AC004899.3, COL6A5, KRTAP10-4, OR8U3,
OR6B2, PRR30, MORC1, KIR3DL3, FAM47A, RP5-859I17.3, LRRC52, TGIF2LX, IGLV3-9, OR13C2, PGLYRP3, OR4D9, LINC02572, WFDC10A, GRXCR1, OR51F2, SPATA31E3P, OR52K2, PCDH8, ALOX15P2, OR2AJ1, OR10K1, RNF17, TFAMP2, ENPP7,
RP11-257I8.1, AVPR1B, TGM6, PITPNM3, NEUROG1, OR4M1, NUP210P1, CRHR1, ALPI, OR11G2, SMR3B, GPR31, TUBA3GP, NLRP4, RP11-1137G4.4, AGXT2, OR10H4, OR6N1, LRIT1, CRCT1, DNAJB8, ADGRA1, MAS1L, MAGEB4, SEMG2,
USH1C, UMOD, ZNF971P, OR2A14, MYF6, SLC22A7, CPLX2, OR5P3, PRSS56, PTH2, SPMIP7, SPATA31D1, TRAV29DV5, GARIN5B, RP11-735A19.2, SLC22A24, RP11-1033H12.3, PDHA2, PRG3, CLEC6A, TRPC7, GSTA3, CLRN2, OR2L5, TPRX2,
OR2AK2, ATP12A, SERPINA4, OR6B1, OR14K1, NPVF, AC084121.17, OR52A4P, NEU2, AC254560.1, PCARE, H4C7, RP11-351O2.2, NKX6-3, ADRA1B, KRTAP4-11, ARSFP1, BPIFA1, GOT1L1, PSKH2, DSCR4, GPR25, TBATA, OR52K1, OR56B3P,
SIGLEC29P, TMEM174, SCP2D1, TAS2R40, KRTAP10-7, OR3A1, CACNA1S, TGM7, LCE4A, AL022345.11, KRT39, OR6K2, OTOL1, DRD3, RP11-408E1.1, WNT8A, SPATS1, IFNA2, OR4K13, MAT1A, WNT1, RBBP8NL, ABCG8, LCN9, TMEM202
